# TFEC

Organism: Homo sapiens
Source: Harmonizome dataset Pathway Commons Protein-Protein Interactions
Set type: interacting protein
Association: protein-protein associations from low-throughput or high-throughput protein-protein interaction data
Measurement: association by data aggregation

transcription factor EC. This gene encodes a member of the micropthalmia (MiT) family of basic helix-loop-helix leucine zipper transcription factors. MiT transcription factors regulate the expression of target genes by binding to E-box recognition sequences as homo- or heterodimers, and play roles in multiple cellular processes including survival, growth and differentiation. The encoded protein is a transcriptional activator of the nonmuscle myosin II heavy chain-A gene, and may also co-regulate target genes in osteoclasts as a heterodimer with micropthalmia-associated transcription factor. Alternatively spliced transcript variants encoding multiple isoforms have been observed for this gene. [provided by RefSeq, Sep 2011] (NCBI Entrez Gene Database, 22797)

Genes (6):
TFE3 TFEB HNRNPA1 ZMAT2 MITF DCK

Link: http://www.ncbi.nlm.nih.gov/gene/22797
